Organism: Homo sapiens
Source: Harmonizome dataset DisGeNET Gene-Phenotype Associations
Set type: phenotype
Association: gene-phenotype associations curated from genetic association studies
Measurement: genetic association by data aggregation from genome-wide association and other genetic association studies

Genes (24):
ABCB6, ALS2, APP, ATP1A2, ATXN1, CACNA1A, CAPG, CD46, FLVCR1, GAD1, GJC2, KIF1C, PLA2G6, POLR3A, PRNP, PSEN1, REEP1, SAR1A, SLC50A1, SPG11, SPG7, THG1L, UCN3, ZFYVE9

Set: Cerebellar Signs
Link: https://www.disgenet.org/browser/0/1/0/C0742038
